Organism: Sus scrofa
Source: Gene Ontology annotations
Aspect: biological process
Evidence codes: IEA electronic annotation

Genes annotated directly (1):
- MGAM (maltase-glucoamylase): involved in, IEA

GO term: dextrin catabolic process
The chemical reactions and pathways resulting in the breakdown of dextrin.
Identifier: GO:1901027
Synonyms: dextrin breakdown; dextrin catabolism; dextrin degradation
Parent terms: is a glucan catabolic process
